Disease: X-linked spondyloepiphyseal dysplasia tarda
Species: Homo sapiens
Database: Rat Genome Database disease ontology annotations
Description: A spondyloepiphyseal dysplasia that is characterized by impaired growth of bones of the spine and the ends of long bones in the arms and legs and has material basis in mutation in the SEDL gene on chromosome Xp22.
Identifier: DOID:0080362
Synonyms: SED tarda, X-linked; X-linked SED; X-linked SEDT
Parent terms: is a spinal disease; is a X-linked recessive disease; is a spondyloepiphyseal dysplasia tarda
Evidence codes: IAGP association of genotype and phenotype

Genes annotated directly (1):
- TRAPPC2 (trafficking protein particle complex subunit 2): IAGP from ClinVar; IAGP from OMIM; IAGP from ClinVar PMID:25741868
